AC153516.1
Mus musculus, miEAA, NPInter mature

microRNAs (3):
- mmu-miR-142a-3p
- mmu-miR-186-5p
- mmu-miR-544-5p
